NDR1/STK38
Homo sapiens, PTMsigDB

Category: kinase substrate sites curated by PhosphoSitePlus

Substrates and sites (5):
- XPO1 (exportin 1): S1055
- YAP1 (Yes1 associated transcriptional regulator): S61; S164; S127; S109
- KIF23 (kinesin family member 23): S814; S716
- RAB3IP (RAB3A interacting protein): S288
- STK38 (serine/threonine kinase 38): T444; S281
